Disease: central nervous system disease
Species: Homo sapiens
Database: Alliance of Genome Resources disease annotations
Description: A nervous system disease that affects either the spinal cord (myelopathy) or brain (encephalopathy) of the central nervous system.
Identifier: DOID:331
Synonyms: central nervous system diseases; central nervous system disorder; CNS Disease; CNS disorder
Parent terms: is a nervous system disease
Child terms with annotated genes: autoimmune disease of central nervous system (148); endocrine-cerebro-osteodysplasia syndrome (1); hyperekplexia (8); renal cysts and diabetes syndrome (1); hemiplegia (2); ocular motility disease (76); quadriplegia (2); neurodegenerative disease (2034); spinal cord disease (648); movement disease (855); paraplegia (129); encephalomyelitis (128); Central Nervous System Infections (109); Central Nervous System Neoplasms (413); brain disease (4277); meningitis (47)
Further genes annotated only to more specific terms: 4838
Evidence codes: IAGP association of genotype and phenotype; IDA direct assay; IEA electronic annotation; IEP expression pattern

Associated genes (20):
- TAOK1 (TAO kinase 1): implicated via orthology, IEA based on Tao (Dme)
- PDCD10 (programmed cell death 10): implicated, IAGP PMID:19506228
- TMEM63A (transmembrane protein 63A): implicated via orthology, IEA based on Tmem63 (Dme)
- IRF2BPL (interferon regulatory factor 2 binding protein like): implicated via orthology, IEA based on Pits (Dme)
- HGF (hepatocyte growth factor): marker, IEP PMID:12100369
- TMEM63C (transmembrane protein 63C): implicated via orthology, IEA based on Tmem63 (Dme)
- IL6 (interleukin 6): marker, IEP PMID:9000037
- TAOK2 (TAO kinase 2): implicated via orthology, IEA based on Tao (Dme)
- IRF2BP1 (interferon regulatory factor 2 binding protein 1): implicated via orthology, IEA based on Pits (Dme)
- ACO2 (aconitase 2): implicated via orthology, IEA based on ACO1 (Sce)
- TMEM63B (transmembrane protein 63B): implicated via orthology, IEA based on Tmem63 (Dme)
- IRF2BP2 (interferon regulatory factor 2 binding protein 2): implicated via orthology, IEA based on Pits (Dme)
- GRIA3 (glutamate ionotropic receptor AMPA type subunit 3): implicated via orthology, IEA based on GluRIA (Dme)
- SOD2 (superoxide dismutase 2): implicated, IDA PMID:15337840
- GRIA1 (glutamate ionotropic receptor AMPA type subunit 1): implicated via orthology, IEA based on GluRIA (Dme)
- SMARCA5 (SNF2 related chromatin remodeling ATPase 5): implicated via orthology, IEA based on Iswi (Dme)
- TAOK3 (TAO kinase 3): implicated via orthology, IEA based on Tao (Dme)
- GRIA2 (glutamate ionotropic receptor AMPA type subunit 2): implicated via orthology, IEA based on GluRIA (Dme)
- GRIA4 (glutamate ionotropic receptor AMPA type subunit 4): implicated via orthology, IEA based on GluRIA (Dme)
- SMARCA1 (SNF2 related chromatin remodeling ATPase 1): implicated via orthology, IEA based on Iswi (Dme)
